GO0046676 negative regulation of insulin secretion
Mus musculus, miEAA, miRWalk GO mature

microRNAs (17):
mmu-let-7b-5p mmu-miR-145a-5p mmu-miR-149-5p mmu-miR-17-5p mmu-miR-181a-5p mmu-miR-19b-3p mmu-miR-223-3p mmu-miR-301b-3p mmu-miR-30e-5p mmu-miR-324-3p mmu-miR-362-5p mmu-miR-425-5p mmu-miR-503-5p mmu-miR-541-5p mmu-miR-758-3p mmu-miR-7b-5p mmu-miR-9-5p
